Transcription factor: HIVEP3 (HIVEP zinc finger 3)
Species: Homo sapiens
Database: ChEA3 tissue library, heart
Content: genes co-expressed with the factor in samples of this tissue

Co-expressed genes (300):
CA13, MAP3K14, CD55, PTPN1, IL6R, SMIM12, APOL2, TEX2, TAPBP, KDSR, IRF1, ETV6, PITPNM2, PRXL2C, SUSD6, SYVN1, PDE12, CCL2, SLC12A4, TNFAIP1, UBAP1, FAM120A, SYS1, LATS2, ELF1,
NPLOC4, PMEPA1, BCL2L13, SH3BP2, ETS2, ZBTB7A, ST3GAL1, CWC25, MYO1C, ADAMTS4, TIMM17A, SERTAD1, SERPINB1, TBXA2R, BIRC3, PPARD, PCDHGA1, FLCN, MAPKAP1, LYPD5, SNX19, TBC1D25, TLCD2, ITPRIP, RELA,
ICAM1, TGM2, HIVEP2, SLC48A1, YWHAG, PALLD, SLC25A44, C6orf89, CYTH1, P2RY2, KLF7, FAM177A1, SPATA2, TMEM127, GLRX, MTFMT, KCMF1, WSB2, PLSCR1, TMEM70, TXNDC11, CCDC9B, BCL3, SLC38A7, VAPA,
HMOX2, SLC39A14, CEACAM19, SH2B3, SNX1, ZFYVE28, PTPRE, KLF6, CHMP3, UBE2G2, THBD, EIF3J, CEP104, CRCP, LY6G5C, MPV17, KLC1, CCNY, GCLM, SLC49A4, ZDHHC24, ZDHHC14, CD274, DHRS7B, FKBP15,
PALM2AKAP2, CDH13, ANKH, NACC2, BID, WIPF2, NLRC5, SBNO2, RAB29, GLTP, PCDHGC5, SLC7A6, ZDHHC5, RNF122, CTC-479C5.12, DEDD, EPAS1, PITPNC1, MAMLD1, C2CD2L, SGMS2, BATF3, DGKD, TMEM165, PPP2CB,
USP38, SAMD4A, RNF114, ILRUN, BICD2, NFIC, SLC35F6, UBIAD1, OGFOD1, TICAM1, SLC8B1, CCL7, MED10, RFK, PLP2, DDA1, TMEM255B, TGOLN2, SYNJ2, TMEM185B, TM2D3, IFNAR1, ZHX2, TBC1D30, PARVB,
FEM1C, DOP1B, WFS1, TXNDC15, PCYT1A, DHRSX, RFX2, PABIR1, TAPT1, VLDLR, ZDHHC3, IGFLR1, PLEKHM1, PDLIM3, DYSF, PCDHGA2, BORCS8, SLAMF1, RHBDF2, GIT2, DRC9, SPRYD7, PRKAR2A, SH3GLB1, SYNPO,
BMPR1B, STAT3, CLIP1, GINM1, MLXIP, ATP11A, SOCS3, RP11-644F5.10, MEF2D, CYB5R3, WDR37, TBC1D20, TMEM192, FUT1, TAF3, CLPTM1, TNS1, SNAP29, ZFP91, MAP2K3, INPP1, ALKBH1, TMBIM1, NOP9, IL18BP,
TRUB2, LRRC28, TEX261, PPRC1, ABHD15, PCDHGA3, ZFP36, TMBIM4, IRF9, SAMD8, KLHL21, OASL, NUMBL, CSRNP1, BCL6, TIMP3, LONRF3, LEPROT, DNAJB9, KCND3, ARHGAP17, TOLLIP, GNA11, AP3S2, CHST3,
CCL8, POMZP3, CUEDC1, METRNL, SH3RF3, RAB1A, MPRIP, PSME4, MOB3C, ANXA11, PYROXD1, AKT2, MPP3, MBNL2, STOM, MSN, RER1, IL33R, BAG2, CCNH, TNFRSF6B, TSPYL1, KLHL36, LIF, KIFBP,
DIMT1, FOSL2, PTGER4, MMP19, UBN1, SPRYD3, CSF3, TMED5, DNAJC25, TINF2, PIGP, AGFG1, UBQLN2, TSPAN31, XBP1, ICOSLG, PNO1, MIDEAS, SRXN1, DYNLT3, ARHGAP23, LINC02693, HSBP1L1, UBE2D3, ABCF2,
MLX, MAP3K3, MYO18A, NFKB2, CEBPZOS, SLAIN2, LGALS3BP, GMPPB, LPCAT3, BHMT2, CPNE8, NIT2, MAFF, SRRD, SUMO3, HSCB, KLHL26, SAV1, SLC22A5, PARP9, CRISPLD2, IPPK, PTGIR, TRAPPC2B, LMBR1L
